Organism: Homo sapiens
Source: miEAA, miRPathDB GO Biological process mature

microRNAs (13):
- hsa-miR-19a-3p
- hsa-miR-21-5p
- hsa-miR-199a-3p
- hsa-miR-18a-5p
- hsa-miR-4799-5p
- hsa-miR-200c-3p
- hsa-miR-199a-5p
- hsa-miR-145-5p
- hsa-miR-9-5p
- hsa-miR-296-5p
- hsa-miR-27a-3p
- hsa-miR-429
- hsa-miR-29b-3p

microRNA set: embryonic hemopoiesis
